Transcription factor: TEAD1 (TEA domain transcription factor 1)
Organism: Homo sapiens
Source: ChEA3, ReMap ChIP-seq library
Content: genes near the strongest ChIP-seq peaks of the factor, merged over experiments

Putative targets (1453):
ANXA2, LINC02004, LINC00973, MIR6827, IRF2BP2, EMP1, MANCR, CCN1, CCDC80, DDAH1, LINC00184, LINC01303, AMOTL2, EPHA2, DLGAP1-AS2, PDGFC, MIR4450, ADAMTSL1, ANXA3, RNU6-157P, DDX60L, ITGB1-DT, TM4SF1, TM4SF1-AS1, ANXA1,
MYOF, UBC, LINC00592, LINC02874, MIR5188, LINC02869, RNA5SP263, DLGAP1-AS1, CAV1, WWC1, RN7SL734P, KLF6, ARHGAP29, MIR2682, MYPN, MIR137, SH3RF1, AMIGO2, MIR1208, CCDC26, PCED1B, LINC01214, MIR137HG, TILAM, COL8A1,
KRT7, SOCS3, CAV2, F2RL1, MIR6090, RN7SL706P, TNS3, DUSP6, MIR4492, MALAT1, HEXB, DUSP1, LINC00880, SMAD3, ENC1, CAPN2, MIR21, RPPH1-3P, AKR1E2, SFTA1P, KRT80, GSG1, RNU6-927P, EDN1, MYL12A,
LINC01698, COL1A1, LURAP1L-AS1, RNU6-15P, PPP1R15B, SNORA46, LINC02288, AJUBA, RNU6-450P, CIRBP, ADAMTSL4, LINC00705, MIR100, MIR4257, CAVIN2, FRMD6-AS2, IFIT2, UPK2, PARD6B, MYL12B, RNU6-20P, BCL9L, KLHL5, NANOS3, RN7SL473P,
LAMC2, RNA5SP165, MYH9, DKK3, FJX1, TINAGL1, LINC02547, DCBLD2, IRF2BPL, KRT18, DKK1, TMEM156, KRT8, HERC4, PRKG1-AS1, RNA5SP44, RTN4, S100A10, MIR4785, TRNP1, MIR23A, RN7SL600P, C9, MIR27A, MIR24-2,
LEPR, LEPROT, SRBD1, RN7SL178P, RN7SL236P, MIR222HG, UACA, CCN2, MIR6070, RNU6-1263P, FLNB, ACTN4, LINC01714, TFPI, MIR29B1, IQCJ-SCHIP1-AS1, KRT19, TGFB2, MBNL1-AS1, TENT5B, MIR4280, MIR6076, TGFB2-AS1, MIR29A, C1orf116,
MIDN, MIR6881, IGFL2-AS1, RNU2-15P, CAVIN1, PFKFB2, MIRLET7A2, LINC00111, MIR1204, ANGPT2, FAP, LINC02530, RNU6-1324P, SMS, KRT15, NABP1, ARID5B, SERPINB1, ARHGEF28, GPRC5A, RIN3, LINC01173, LINC00189, BACH1, CLDN6,
RN7SL390P, RNU1-96P, NDST1-AS1, LINC02577, NDST1, MIR4645, ERRFI1, NEAT1, LINC02454, NUAK2, THOC6, LUCAT1, ADAMTSL4-AS1, MYEOV, ZDHHC7, PVT1, HCFC1R1, MIR3175, H4C8, RN7SKP11, RNU1-7P, MIR30A, ATXN1, UTRN, FLII,
TNFRSF12A, MIEF2, PHLDA3, RNA5SP130, DAG1, MIR1293, ARHGAP10, LAMA5, RN7SL688P, LINC01483, CIRBP-AS1, MIR181A1HG, ITGB1, MLLT10, LINC02111, CHML, ALCAM, VIM, H3C6, TNIP1, CASC19, MMP10, MET, PALS1, GNAT3,
SLC7A11, PGS1, TPM1, MIR4472-2, CHD2, S100A2, SERPINE1, LINC02354, MICAL2, RNU6-968P, NKILA, ITGB6, PLCE1, ZNF474, PMEPA1, SKIDA1, KRT7-AS, MIR4654, VIM-AS1, CALM2, LINC00677, MIR6124, GRAMD2B, TNFAIP2, TM4SF18,
MIR760, TRAF4, LINC01985, RNU6-1093P, SMAD7, PPP1R1C, H2AC8, NKIRAS1, HDAC7, H2BC8, AHNAK, ZBED2, BCAR3, STAM, RNU7-45P, MIR619, WWC2, LETM2, STAM-DT, WWC2-AS2, MIR6510, RNA5SP185, CITED4, RN7SL329P, SEMA3C,
ANO6, LINC02541, LATS2, ITGA3, RN7SKP34, CHIC2, SPTAN1, RNASE11, H2BC10, NR1D2, TPM1-AS, MIR5580, FLRT2, ITPR3, H3C8, TMEM160, LIN28A, H1-3, LINC01204, EEA1, LINC02324, ABLIM1, KRT86, ATP5F1D, MCL1,
ATP1B1, LOXL3, RNU7-80P, CDKN1B, CLDN9, LINC02332, JUN-DT, APOLD1, H4C6, DIPK1A, MIR1915HG, RN7SL208P, CDC42EP1, KIFC3, LINC00702, LINC00886, RASAL2, PLOD2, LINC01818, JUN, RASAL2-AS1, RNU6-907P, TSC22D2, BMP4, NT5E,
LURAP1L, MBNL1, MIR1915, HINT3, LIF-AS1, RAI14, RN7SKP172, RNU6-1248P, USP2, USP2-AS1, H4C5, CEP55, PPP1R3C, LAMB1, NRP2, LINC02915, GADD45A, ANXA5, RNA5SP236, SNORA108, PFDN1, CD44, BDKRB1, CCND1, RN7SL35P,
LOX, CSRNP1, VXN, PKD1L1-AS1, H4C7, IGSF23, SLC25A37, TNRC18, PTPN14, RGS2, CNN3, FAM174C, GNAI1, ADGRG6, TEX36, H2BC9, H3C7, LINC01348, RARA, CRIM1, ITGA6, MIR612, ANGPTL4, RNF113B, F3,
CBX5, HNRNPA1, ID1, LAMC1, RNA5SP38, SMURF2, PRDX6, SERTAD1, RNU2-31P, ELF3-AS1, PVR, ITGBL1, H2BC7, HSPG2, LAMA5-AS1, LEKR1, PLCD3, MIRLET7C, ACBD4, TGFBR2, TSPAN2, H2AC7, NIPAL3, RNU7-97P, MACC1,
AVPI1, NSD3, CBARP, RNU6-145P, IER5, MIR3193, CITED2, LINC01220, HEXIM1, XIRP2-AS1, MIR99A, TLCD1, STPG1, TMEM212, PPP3CA, SSR3, CFLAR, ITPRIP, HOXA-AS2, MIR222, NPPB, SHB, LBR, SLC16A12-AS1, PXN,
TIGD2, UQCRHL, RHOF, RN7SL568P, GALC, ELF3, RNU6-835P, RN7SKP198, PELO, LINC00370, FAM13A, ITGA1, HOXA2, CLU, SACK1C, MIR221, RNU6-970P, IGF2BP2-AS1, TM4SF4, WWC3, PLD1, H3C4, LINC01089, TRDMT1, TRAV38-2DV8,
LIFR, LGALS8, MYADM, HAUS4, MIR3129, MARVELD1, DOK1, SETD1B, MIR4707, ABALON, HOXA1, LINC01787, RNU7-55P, COTL1, KANK3, LINC00525, HOTAIRM1, OLR1, ZNF217, B4GALT1-AS1, BICDL2, NEK8, B4GALT1, TNFAIP1, TRAV38-1,
LINC01186, MIR6843, SCHIP1, IFT20, LINC00974, RNU6-993P, H3C3, CORO1C, KIAA0513, RN7SL418P, LINC00862, FBXL5, LINC02457, ZBED11, FSTL1, ZNF683, CDC6, HSPB8, RNA5SP89, BAHCC1, BCL10, CHASERR, MIR125B2, GPR19, LINC00173,
H2BC3, SCARB1, RNU6-469P, ANKRD33B, TRAC, PAPSS2, IQGAP1, LINC01948, PPP1R15A, THBS1, LINC02410, MIR6822, NUAK1, PLAU, MIR1260B, RGS1, UBE2H, RRAS, MIR554, KTN1-AS1, MIR4740, MIR1252, LNCOG, SCAF1, CTTNBP2NL,
TMEM52B, RNU6-339P, TUFT1, C1orf105, PSAP, IGFL1, PIGC, RNU6-1261P, ROCK2, HYI, RNU6-796P, HYI-AS1, EDN2, MARCHF10, LINC02255, RNU6-384P, RNU4ATAC15P, SRSF10, LINC01447, UPB1, MIR8073, MIR3198-2, SNORD4B, ID3, RNU6-83P,
UPP1, SNORD42A, ADORA2A-AS1, CEP63, MAFK, NPPA, ODAPH, RNU6-170P, HAPSTR1, EZR, RN7SL820P, APBB2, ARID1A, RNA5SP180, MIR6747, LINC02157, H2AC4, SOST, KCMF1, ADHFE1, HEXIM2, CLTB, SNORD4A, SMG9, NDFIP2-AS1,
SDC4, MIR181B2, TRAJ1, ARSJ, EZR-AS1, MIR5702, RAD23B, MIR181C, LINC02310, LPCAT2, TRIML2, NDFIP2, CXXC5-AS1, DUSP3, TES, ACTBL2, TUBB6, LYRM1, DDX47, NAB1, PDLIM1, LGALS8-AS1, RNU6-242P, ATXN10, FBXL18,
RN7SL692P, MIR181D, ERI2, DCUN1D3, TGM2, RNU6-1329P, BCL2L1, SEMA4A, ATP8B1, KIRREL3, S100A4, TERF2, ANAPC13, RRS1, KIRREL3-AS3, RRS1-DT, MIR181A2, RNU6-247P, LINC02015, IRF1, MB, ADAM9, RNU7-38P, SOX9, TEAD1,
TM2D2, TMEM245, SAMD9L, TRAJ2, PLEKHA4, RND3, CRYBG2, LINC02104, MIR6740, ZCCHC9, CKMT2-AS1, S100A3, H3C2, MIR561, H1-2, STK40, AZIN1, ISCA2, RNU6-1102P, LINC01836, SRI, PALLD, MAML2, RBMS3-AS3, POLR1G,
SPARC, TBC1D23, CFLAR-AS1, FAM9B, ARL6IP5, GLRX5, CCNL1, SGIP1, RNU6-41P, AMPD3, SCARNA13, CTPS1, PPP1R13L, COL5A2, CFAP97D1, NOS1AP, MIR4668, MTUS1, NTN4, LTBP2, NEDD4L, SPAG7, EPG5, EXOC3L4, SNORD42B,
PTGIS, RNU7-171P, IGF2BP2, NPC2, DEPP1, LINC01765, ABTB2, TRAJ3, RN7SL619P, TRABD2A, HM13-AS1, NPPA-AS1, SNHG10, YOD1, RNU6-740P, TACSTD2, CYP24A1, LINP1, MIR6864, FOSL2, ADM, GASAL1, RNA5SP22, MIR3679, SH3RF2,
MLPH, MIR6865, RNY4P34, TINF2, RPL23A, TMSB10, RNU6-800P, MT2A, CARINH, UBA3, TRAJ4, FRMD6-AS1, ZMIZ1, CLMAT3, LRP6, NEDD8, GMPR2, SAMD4A, LNCAROD, ACTB, NEDD8-MDP1, PKP2, SPATS2L, CREBL2, SZT2-AS1,
MIR614, TMIGD3, BNC1, TCF7L2, LINC02901, LINC02217, MIR6735, SLC20A2, ANKRD1, RN7SKP249, CXXC5, SMIM19, LINC01094, RAB34, PTK2, MGAT5, MLLT3, PADI1, TFAP2A-AS1, TFAP2A, SZRD1, RECQL5, TMEM207, KITLG, PLEKHA2,
TMEM72-AS1, SAP30BP, FBXO42, FAT1, SERPINB2, RN7SL174P, RASSF4, LINC02331, TRAV39, H4C4, GULP1, RN7SKP232, FBXO32, TRAPPC3L, LINC00336, RNU6ATAC15P, ZMIZ1-AS1, RNU2-46P, TNFAIP3, MIR548AV, RCHY1, MDS2, ARHGAP18, SH3KBP1, CXCL1,
MBNL2, UBL3, TNNI1, LIF, RNU6-506P, SH2D4A, LINC01004, SEMA7A, RNU4-41P, GSE1, CDIN1, AASS, RNA5SP73, KRT13, THAP6, RNU1-117P, TRAJ5, TGFBI, KLF5, MB21D2, OR6S1, CPA1, EHF, CLIP4, HIF1A-AS2,
ATG14, LINC00352, SACK1C-AS1, CCN5, ARHGAP35, SMOX, PRICKLE2-AS3, RNU6-1291P, LINC00513, CLIC4, RPS21, MTHFD2L, RNU6ATAC19P, RNU6-1074P, RIC8B, LINC00570, LINC01998, LAYN, COL18A1-AS1, LINC01819, LINC02243, LSM10, TRAM2, DLX1, PKM,
WNT16, EIF6, RNU6ATAC2P, E2F8, ESYT2, HS3ST3A1, MIR7854, BIN1, IFIT3, RN7SL624P, SAV1, LINC02362, ANXA11, LINC00472, BBS10, CP, KMT2E, LMNA, LINC00861, PALM2AKAP2, ZMYND8, KCTD20, PRKCH, ARHGAP24, EHBP1,
TRAJ6, LINC02525, KMT2E-AS1, HTR1D, TRAM2-AS1, TMEM14EP, PXT1, LRP11, RPEL1, FAM216A, POLDIP2, RNU1-133P, LINC00882, VMA12, AFF1, SLC39A10, S100A5, BLK, PRX, DUBR, HS1BP3-IT1, RNU6-961P, C5orf67, DRC10, TPCN1,
MIR378G, GPN3, SULT2B1, RIPOR3, RN7SL140P, EID3, LINC01775, RIPK2, CDH13, LINC01349, CST6, ERCC6L2, CRYZL1, DOCK5, ZBED8L, FGF5, MAPK14, RNU6-1136P, GPR65, GADD45B, RN7SKP226, ZNF655, SETD7, H2BC13, H2AC13,
H3C10, XPA, RNU1-32P, CDC42EP2, SLC7A2, ERCC6L2-AS1, LINC00518, TNS4, STAT4, LINC00857, MIR5689HG, RNU6-173P, ARHGEF17, ADAM12, N4BP2, IGFN1, DAD1, FOS, DYNC1H1, SH3BP4, MIR4432, MEOX1, GSAP, RN7SL237P, MEX3A,
RNU7-156P, NHSL3, SYS1, RNU7-183P, SCYL1, IL6, MIR5689, SPTLC2, NR2F2-AS1, BST1, NEXN, NEXN-AS1, TECR, TRAJ7, CD36, PLPP6, RAP1B, LINC02205, RNU4-47P, LINC01920, H4C2, SLC1A7, SLC4A8, KYNU, LINC00460,
RN7SKP8, ERP27, B4GALNT2, AFAP1L2, NR2F2, SSH1, C1GALT1, PANX1, MIR4799, RNU4-90P, WDR64, RNU6-148P, MTMR1, TSPAN15, EIF1AD, LINC01010, CFAP54, LINC01827, ENO1, BANF1, SERPINA3, NF2, GNG11, ENO1-AS1, LINC02289,
CLIP1-AS1, PF4V1, MIR4432HG, SPATA6L, LINC02038, MIR4709, MIR7855, SERTAD3, TRIP6, KTN1, GSN-AS1, ITSN1, CDK6, RNA5SP111, LINC00970, PPFIA1, C18orf63, SMARCC2, ZCCHC8, RNU6-710P, RNU6-470P, NPC1, CEP85L, MAP7D1, MIR3167,
AHCYL1, CLCN6, GALNT6, IL6ST, IL18, SENCR, DNMBP-AS1, RNU6-1101P, MIR4723, LMCD1, MATCAP2, FAM167A, SNHG25, CHN1, RN7SL846P, XIRP1, MIR30C2, MYOM1, ANLN, SNORD104, ERBIN, CRISPLD2, RNU2-52P, RNU6-304P, MTHFR,
PYGL, TNFSF18, ETV4, TEX12, CXCL2, TBC1D12, RN7SKP111, TRAPPC3, SNORA50C, H2AC14, IMP3, LINC02213, CENPF, ZSWIM2, SLC26A8, MIR6875, CELA1, PHLDB1, SYS1-DBNDD2, PLEKHG3, CAPNS1, LINC01011, NQO2, LINC02098, RN7SL151P,
FGF11, MIR205HG, LINC01554, DYRK1A, PDXK, ARHGAP26-AS1, RN7SL148P, HMGN4, H2BC14, PTPN1, KLF3-AS1, PPP2R5A, MYOZ3, RAP1A, MIR3170, MIR147B, CALHM4, BCAM, FAM111A-DT, FAM111A, PSMG4, SNX33, MIR1469, SERPINB6, LASP1,
CGN, TUBB2B, IL1A, CFAP45, CARS2, TAGLN2, MIR4259, WASL, DAO, CFAP58-DT, MTAP, PLAC8, TMEM102, MMP25, MIR4505, NID2, FAT4, ING1, AMN1, KLF3, RNU4-27P, KCTD4, TOP1, PDGFRB, USP43,
CFAP58, CDKN2B, PRRC2B, PDLIM2, RNU6-874P, RNU4-40P, CDC37L1-DT, HERC3, ERCC2, RN7SL668P, LINC00316, CDC37L1, PLCXD2, LINC01151, FALEC, MIR5010, SBF2, HBEGF, ST7-AS2, ADRA1B, TFEC, LACTB2-AS1, ARHGAP12, TRAJ9, TRAM1,
MIR3616, RNU6-474P, LINC00881, MIR4470, EEF1G, RN7SL108P, MAP3K20, DDB2, CHRNB1, LINC02425, HSPB3, ELK3, PFN1, ASPH, EHD4-AS1, MAPK10, CAMTA2, RPIA, GUCY2D, TMSB4X, S100A11, SLC12A9-AS1, PTPN13, SERPINB9P1, DLX2,
ENO3, PLCXD2-AS1, RNU7-107P, VCL, SLMAP, VGLL3, DLX2-DT, ATP6V0A1, RNU6-433P, ITPRID2, HMMR, CD274, LINC01776, CREB3L1, LOXL4, NUDCD2, RN7SKP266, APP, MIR6074, EFNA2, ABLIM3, MED18, S100A6, ZBTB6, RN7SL849P,
ATL1, RNU7-6P, GABARAPL1, SREBF1, SNORD83B, COL12A1, HDAC2, MBP, RNA5SP429, ERN1, PKP1, MIR3936HG, NEK6, PDCD1LG2, RPPH1, FAF2, RNU4-9P, PARP2, YAP1, SLC22A5, RN7SL39P, CCR1, ACP6, FRMD8, LINC00297,
EIF3F, LINC02539, H2BC4, SARM1, HTRA4, LINC01934, H2AC6, MIR8055, COMMD8, PRKCG, FAM174B, CBLC, RNU6-347P, ZNF608, RHOD, RN7SL713P, SNORD83A, RNU6-1152P, CCDC190, JRK, ZSWIM4, CPA5, LINC01802, ZNF175, PLGRKT,
SORT1, MIR4999, GATA3, BCL2L12, RNA5SP233, CDV3, ZHX3, GLRX, RNA5SP273, FOSL1, PMP22, SLC20A1, GATA3-AS1, AREG, ARRB2, MIR181A2HG, IRF3, SNX5, MGME1, MIR4293, RAP2B, RAB11B, PTTG1IP, INF2, C11orf68,
LRRC49, USP3, SEBOX, GREB1L, RN7SL392P, KMT5C, TCEANC, YWHAQ, BIN2, FPR1, LARP6, GLIPR1L1, DMTF1, SPMIP2, DRAP1, STARD13-AS, LGALS2, POM121L2, MIR6728, RN7SKP16, PLS3-AS1, IER2, LINC01589, MMP1, STX10,
RPL26, HOXA-AS3, DLG1, RNU6ATAC14P, TMOD3, RNA5SP330, RAB9A, DNAJB12, RNU6-838P, LINC00427, BCO2, LINC01767, ATP13A3, KIRREL1, CREB3L4, AAK1, DST, CFL2, AP3D1, MSC-AS1, BEND6, CISD1, MPP4, LINC02489, DOT1L,
COMETT, PSCA, MARCHF4, CYBRD1, TMEM9, GRHL3, LGR4, KIRREL1-IT1, SLC38A2, GIPC2, MIR6737, ZNF860, CYTH3, SLC39A1, KCNK15, DHRS3, CEACAM19, FOSB, IPMK, MIR4729, KCNK15-AS1, MIR3686, SNORD43, EGLN1, DNAJB4,
ETS2, TMEM123, FUBP1, RAB11B-AS1, CD151, TRAJ10, C14orf93, HOXA4, LNX1-AS2, LINC03042, RN7SL636P, KRABD2, GIPC1, DNAJC14, SBSPON, AFAP1, RNU6-702P, LIPC-AS1, GLS, PNRC2, TOM1L2, RN7SL2, TMEM107, SNORD118, PLEKHA6,
RPL3, MIR6784, CDC42BPA, CTDSP2, MYOSLID, RNU6-299P, ANTXR2, WWC3-AS1, UTS2B, SLC2A2, PDGFA, RNU6-626P, RN7SL3, DLG1-AS1, TTC33, C11orf91, MIR31HG, RN7SL69P, DRC3, JPT2, VEGFC, HIVEP1, COXFA4L3, SPTLC3, MIR3619,
FAM9C, TFPI2, PIP5K1A, CFAP299, SLC39A8, LINC02355, PTHLH, SCOC, RN7SKP244, CDK5, IGFBP7-AS1, PLS3, RASGRF2-AS1, ZNF22, CRY1, MAB21L3, LRRC8D, LINC01891, RFK, TRPC6, MMP24OS, RASGRF2, GPRC5D-AS1, LMNB2, AP2M1,
BASP1-AS1, SAMD9, ALDH1A2, PELP1, IGFBP7, MIR620, SERTAD4-AS1, MYOZ2, RNU6-560P, SASH1, AGRN, CAPZA2, VPS72, PRDM1, NEMF, MIR6088, C1QTNF6, MIR4710, SLC4A2, QTMAN, LINC01960, DLGAP4-AS1, FABP6, ZNF22-AS1, IDH2,
IDH2-DT, MIDEAS, DELEC1, PDLIM5, RIN1, NR2C1, C4orf36, ZNF395, POLR2L, PLS1, TGIF2, KLRK1, TSPAN4, CXCR5, FKBP14, SPRED2, MIR3142HG, NIBAN2, SLC25A45, CREB3, PLEKHA8, LINC02017, RNU6-925P, TRAJ11, TLN1,
SRGAP1, ANKRD55, MIR3936
